Organism: Rattus norvegicus
Source: miRecords validated targets

Validated targets (1):
- Tp53 (tumor protein p53): PMID 20062521

microRNA: rno-miR-30b-5p
